Organism: Homo sapiens
Source: Alliance of Genome Resources disease annotations
Evidence codes: IAGP association of genotype and phenotype

Associated genes (1):
- POU3F4 (POU class 3 homeobox 4): implicated, IAGP

Disease: X-linked deafness 2
An X-linked nonsyndromic deafness characterized by progressive conductive and sensorineural hearing loss and pathognomonic inner ear anomalies that has material basis in hemizygous or homozygous mutation in POU3F4 or upstream regulatory elements of this gene on chromosome Xq21.1.
Identifier: DOID:0111737
Synonyms: Deafness 3, conductive, with stapes fixation; Deafness, Conductive, with Stapes Fixation; DFN3; DFNX2; mixed deafness with perilymphatic gusher; Nance deafness
Parent terms: is a X-linked nonsyndromic deafness; is a Conductive Hearing Loss
